Set: PMC4403042-emmm0007-0394-sd1.xlsx-Sheet1-UP In hFH-Ventricles
Species: Homo sapiens
Database: Enrichr library Rummagene signatures
Study: PMC4403042
Set type: gene sets mined from supplementary tables of open-access papers
Resource: https://rummagene.com/

Labelled up (614):
A2M, A4GALT, ABLIM1, ACAA2, ACE2, ACTA1, ACTG2, ACTR10, ACTR6, ACVRL1, ADAM15, ADAMTS9, ADCY4, ADHFE1, ADSL, AGL, AHCY, AHSP, AIMP2, AK2, ALCAM, ALDH6A1, ALG8, AMD1, ANKRD46,
ANKRD9, AP1S2, AP5M1, APLNR, APOA1, APOD, ARAP3, ARG2, ARHGEF2, ARHGEF3, ARL6IP1, ARL9, ARPP19, ART3, ASB10, ATP1B3, ATP5F1D, ATP5MC1, ATP6V0B, ATPAF1, BBS9, BCL11A, BCL6B, BIRC5, BLVRB,
BMP7, BNIP3, BORCS7, BPHL, BRINP3, BRK1, BTBD3, BUB3, C1QTNF1, CA4, CAB39L, CACNB2, CALCRL, CARHSP1, CAV3, CAVIN3, CAVIN4, CCDC34, CCDC85A, CCL21, CCNA1, CCNA2, CCNB1IP1, CCNB2, CCND1,
CCNG1, CCT7, CD248, CD300LG, CD320, CD34, CD36, CDC42EP5, CDCA7, CDH13, CDIN1, CDK4, CDKN1A, CDS1, CENPA, CENPM, CENPN, CENPW, CFL1, CHN2, CHST15, CISD1, CKAP2, CKMT2, CKS1B,
CKS2, CLCNKA, CLCNKB, CLDN5, CLEC14A, CLEC2D, CLIC1, CLIC4, CNIH1, CNIH4, CNOT11, CNRIP1, COBL, COBLL1, COL15A1, COMMD4, COMTD1, COQ10A, COQ2, COQ3, COX4I2, COX5A, COX6A1, COX6A2, COX7A1,
COXFA4L2, CPNE3, CPT1B, CPVL, CRYZ, CSE1L, CSPG4, CSRP2, CTNNB1, CTNS, CWF19L1, CXADR, CYB5R1, CYC1, CYFIP2, CYGB, CYYR1, DACH1, DBI, DBNDD2, DCTPP1, DCXR, DDX39A, DECR1, DGCR6,
DGCR6L, DIPK1B, DIPK1C, DLC1, DLK1, DMAC1, DMKN, DNAJB9, DNLZ, DPY19L4, DPYSL4, DSTN, DTNA, DUSP28, DUSP5, EBF3, ECHDC3, ECI2, ECT2, EEF1A2, EFNB3, EGR2, EIF3M, ELMOD2, EMG1,
EMILIN2, EMP3, EOLA1, EOLA2, EPDR1, ERAL1, ERI3, ESAM, ETS1, F3, FABP3, FABP4, FABP5, FABP5P3, FAM107B, FAM124B, FAM162A, FAM162B, FAM43A, FAM89B, FASTK, FASTKD1, FBXW7, FGF18, FHL2,
FHOD3, FIBP, FITM1, FPGT-TNNI3K, FRMD5, FXYD1, FXYD6, FXYD6P3, FZD1, GABRB1, GAPDH, GAS7, GASK1B, GATD3, GHITM, GIMAP4, GJA1, GJA3, GMFB, GMNN, GOLIM4, GPD1L, GPIHBP1, GPM6B, GPN1,
GPNMB, GPR22, GSTM1, GSTM2, GSTM5, GSTP1, GTF3A, GUCY1A1, GYPC, H2AZ1, HACL2, HADH, HAND1, HAPLN1, HAT1, HDDC2, HECW2, HEPH, HEY2, HIGD1A, HILPDA, HOPX, HSDL2, HSPA12B, HSPB6,
HYAL2, ICAM2, IFI27, IFI27L1, IFI27L2, IGFBP7, IPO11, IRX3, IRX4, IRX5, ISOC1, ITM2A, ITPR3, JAM2, JPH1, KANK4, KCNJ2, KCNJ8, KHDRBS3, KIDINS220, KITLG, KLHL13, KNTC1, LANCL1, LARGE1,
LBH, LCLAT1, LDAF1, LEFTY2, LGALS3, LIMCH1, LIN9, LMO2, LPL, LRP3, LRPPRC, LRRC49, LSMEM2, LXN, LY6H, LYPD1, LYRM1, MAD2L1BP, MAOB, MAPKAPK3, MASP1, MB21D2, MCM4, MCUR1, MDK,
METAP1, MFGE8, MGST3, MIF, MIS12, MLLT11, MMADHC, MOCS1, MPC1, MPC2, MPDU1, MRPL12, MRPL13, MRPL15, MRPL36, MRPL37, MRPL42, MRPL45, MRPL47, MRPL50, MRPS12, MRPS18B, MRPS23, MRRF, MSRB1,
MT3, MTERF3, MTHFD2, MTMR4, MTSS1, MTX2, MXRA7, MYCN, MYH7, MYL2, MYL3, MYO1B, NARS1, NAV1, NDRG2, NDRG4, NDUFA9, NDUFAB1, NDUFB5, NDUFS3, NDUFS4, NDUFS7, NDUFS8, NECAB3, NEK2,
NETO2, NIBAN1, NICN1, NIPSNAP2, NLGN1, NMRK2, NNAT, NNT, NOX4, NREP, NSMCE4A, NT5DC2, NTS, NUP37, OAF, OIP5, OSBPL8, OXA1L, P2RX1, PAFAH1B3, PBK, PCBD1, PCDH12, PCDH17, PCDH20,
PCDH7, PCNA, PDCD10, PDE5A, PDGFD, PDK4, PDZD2, PENK, PERP, PFKP, PGAM1, PGAM4, PGRMC2, PHACTR1, PHB2, PHLDB2, PHYH, PIGU, PKIA, PKP2, PLCL2, PLCXD3, PLEKHA1, PLEKHA2, PLIN2,
PLN, PMP22, PMPCB, PNCK, POC1A, PODXL, POLE2, POLE4, POLR1D, POLR2H, POMGNT1, PPA2, PPP1R14A, PPP1R16A, PPP1R1C, PPP2R3C, PPP2R5A, PPP2R5C, PPP6R2, PRADC1, PRDM16, PRDM8, PRDX3, PRKRA, PRND,
PRRX1, PRXL2C, PSENEN, PSMB10, PTAR1, PTPA, PTPRR, PTTG1, PTTG2, PTTG3P, PYGB, PYGL, PYGM, PYROXD2, QPCT, RAB3IP, RABGGTB, RAD21, RAD51AP1, RAMP1, RASD1, RASD2, RBP7, RETREG1, RGCC,
RGS5, RHOC, RHOG, RND3, RNF115, ROR1, RPL10A, RPL13, RPL21, RPL34, RPL39L, RPL3L, RPL7, RPL9, RPLP0, RPLP0P6, RPLP1, RPS14, RPS28, RPS4X, RRAD, RRAGD, RRAS, RSL24D1, RWDD1,
RYR2, S100A4, S100A6, SACK1D, SAYSD1, SC5D, SDHA, SDHAF3, SDHB, SDHD, SEC14L5, SELENOW, SERPINI1, SF3A2, SFXN4, SGCA, SGIP1, SGPP2, SH3RF2, SHMT2, SIVA1, SLBP, SLC16A3, SLC1A3, SLC1A4,
SLC25A3, SLC25A46, SLC27A6, SLC2A1, SLC2A8, SLC38A1, SLC38A2, SLC39A14, SLC44A1, SLC5A1, SMYD1, SMYD2, SNRPB, SNX6, SORBS2, SOX18, SPC24, SPP1, SPRED1, SPRY2, SRI, SRP14, SRP9, SRSF7, STC2,
STK26, STMN1, STOM, SUCLA2, SUMO2, SUPT3H, SYMPK, TBX2, TCAIM, TCF4, TF, TFF3, TFRC, TGFB1I1, THBS4, THY1, TIMM10, TIMM17B, TIMM8A, TK1, TKTL1, TLE2, TM2D1, TMC6, TMCO1,
TMEM116, TMEM120A, TMEM126B, TMEM14B, TMEM14C, TMEM14DP, TMEM14EP, TMEM190, TMEM203, TMEM47, TMEM71, TMEM88, TMEM97, TMSB15A, TMX1, TMX2, TNFRSF19, TNFRSF4, TNNI3, TNNI3K, TNNT3, TOMM40, TRIL, TRIM2, TRNP1,
TSKU, TSPAN32, TSPAN6, TSPO, TUBA1A, TUBA1C, TUBA3C, TUBA3D, TXNDC9, TYK2, UBE2E1, UBE2N, UBE2NL, UBE2T, UBL7, UBR4, UPP1, UQCRC1, UQCRFS1, UQCRFS1P1, UQCRH, UQCRHL, VKORC1, VPS8, VWC2,
VWF, WDR12, XDH, XIRP1, XPO4, YIF1B, YWHAE, ZBED5, ZNF124, ZNF136, ZNF280D, ZNF358, ZNF622, ZNF670
